Gene list: cell morphogenesis involved in neuron differentiation (GO:0048667)
Species: Caenorhabditis elegans
Database: WormEnrichr library GO Biological Process GeneRIF Predicted zscore
Set type: genes predicted for the term from their co-expression with genes already linked to it

Genes (200):
abts-3, acy-1, acy-3, aex-3, apl-1, asd-2, atgp-1, B0198.3, bam-2, bar-1, bicd-1, blmp-1, bug-1, C02B10.3, C11E4.6, C26D10.6, C29H12.6, C34F6.10, C48E7.1, camt-1, ccb-1, cdk-14, cest-19, clc-6, clc-8,
clip-1, cpna-5, ctbp-1, deb-1, dep-1, dlk-1, dmd-6, dnbp-1, dre-1, dyc-1, eff-1, egl-13, egl-15, egl-19, egl-30, egl-44, egl-8, exc-5, exc-7, F10E7.9, F10G8.8, F11D5.1, F13D11.4, F14B8.5, F14B8.6,
F26F12.3, F28E10.1, F32B5.7, F33G12.6, F42C5.9, F43B10.1, F53A10.2, F54E4.3, fhod-1, fln-2, fos-1, frm-3, gar-3, gei-13, gfrl-1, gid-2, gldi-7, gly-6, gsa-1, H10E21.5, H11E01.3, hlb-1, hlh-30, hum-4, inx-1,
inx-5, jnk-1, jph-1, K02A6.3, K05F1.6, K09F5.6, kcc-2, kin-1, kin-2, kin-20, kin-29, klc-2, klp-3, klp-4, ldb-1, lev-10, lgc-39, lim-9, lron-3, lron-9, ltd-1, M117.1, mab-31, madd-4, magu-2,
magu-4, marc-5, mca-2, mig-39, mlk-1, mpz-1, mxt-1, nep-21, nhr-1, nhr-3, nhr-40, nlg-1, nrx-1, oac-46, pat-2, pde-4, pitp-1, plc-1, plx-2, pqn-18, prmn-1, ptb-1, ptp-1, ptp-3, ptr-4,
ptr-5, ras-1, rfip-1, rga-5, rgs-6, rhgf-1, ric-3, rig-6, rpl-11.2, rpy-1, rrc-1, rsbp-1, sad-1, saeg-1, sdpn-1, sem-4, set-30, shn-1, sipa-1, slo-1, soc-2, spv-1, stn-1, sup-37, svh-5,
syd-1, T13H5.1, T14B1.1, T19C3.4, T23F2.2, T28D6.4, tag-278, tag-343, tax-6, tmc-1, tmc-2, tmem-184, tmem-24, tns-1, tpa-1, twk-13, uig-1, unc-1, unc-10, unc-103, unc-104, unc-115, unc-13, unc-14, unc-18,
unc-36, unc-41, unc-43, unc-49, unc-53, unc-64, unc-7, unc-70, unc-73, unc-79, unc-82, unc-83, unc-9, vab-9, W03G11.4, W05F2.4, W06H8.6, wdr-62, Y64G10A.7, Y73F8A.5, zag-1, ZC190.4, zfh-2, ZK265.7, ZK287.1
